# polymeric cytoskeletal fiber (GO:0099513)

Organism: Drosophila melanogaster
Source: FlyEnrichr library GO Cellular Component 2018
Set type: genes annotated to a Gene Ontology cellular component

Genes (89):
- Abp1 (Actin binding protein 1)
- Act42A (Actin 42A)
- Act57B (Actin 57B)
- Act5C (Actin 5C)
- Act79B (Actin 79B)
- Act87E (Actin 87E)
- Act88F (Actin 88F)
- alphaTub67C (alpha-Tubulin at 67C)
- alphaTub84B (alpha-Tubulin at 84B)
- alphaTub84D (alpha-Tubulin at 84D)
- alphaTub85E (alpha-Tubulin at 85E)
- Apc2 (Adenomatous polyposis coli 2)
- Arp1 (Actin-related protein 1)
- Arp10 (Actin-related protein 10)
- Arp2 (Actin-related protein 2)
- Arp3 (Actin-related protein 3)
- Arp53D (Actin-related protein 53D)
- atl (atlastin)
- awd (abnormal wing discs)
- betaTub56D (beta-Tubulin at 56D)
- betaTub60D (beta-Tubulin at 60D)
- betaTub65B (beta-Tubulin at 65B)
- betaTub85D (beta-Tubulin at 85D)
- betaTub97EF (beta-Tubulin at 97EF)
- bnk (bottleneck)
- cana (CENP-ana)
- CG11584 (uncharacterized protein)
- CG14535 (uncharacterized protein)
- CG15306 (uncharacterized protein)
- CG18190 (uncharacterized protein)
- CG2955 (uncharacterized protein)
- CG32318 (uncharacterized protein)
- CG32371 (uncharacterized protein)
- CG32564 (uncharacterized protein)
- CG7794 (uncharacterized protein)
- cher (cheerio)
- cmet (CENP-meta)
- cos (costa)
- cpb (capping protein beta)
- dia (diaphanous)
- Eb1 (Eb1)
- Efhc1
- Fim (Fimbrin)
- futsch (futsch)
- gammaTub23C (gamma-Tubulin at 23C)
- gammaTub37C (gamma-Tubulin at 37C)
- Gas8 (Growth arrest specific protein 8)
- Gel (Gelsolin)
- hts (hu li tai shao)
- Jupiter (jupiter)
- kat-60L1 (katanin p60-like 1)
- Khc (Kinesin heavy chain)
- Khc-73 (Kinesin heavy chain 73)
- Kif19A (Kinesin family member 19A)
- Kif3C (Kinesin family member 3C)
- Klp10A (Kinesin-like protein at 10A)
- Klp31E (Kinesin-like protein at 31E)
- Klp3A (Kinesin-like protein at 3A)
- Klp54D (Kinesin-like protein at 54D)
- Klp59C (Kinesin-like protein at 59C)
- Klp59D (Kinesin-like protein at 59D)
- Klp61F (Kinesin-like protein at 61F)
- Klp64D (Kinesin-like protein at 64D)
- Klp67A (Kinesin-like protein at 67A)
- Klp68D (Kinesin-like protein at 68D)
- Klp98A (Kinesin-like protein at 98A)
- Lk6 (Lk6 kinase)
- Moe (Moesin)
- Msp300 (Muscle-specific protein 300 kDa)
- Mst27D (Male specific transcript 27D)
- ncd (non-claret disjunctional)
- neb (nebbish)
- nod (no distributive disjunction)
- Pak (p21-activated kinase)
- pav (pavarotti)
- pod1 (pod1 coronin)
- polo (polo)
- qua (quail)
- ringer (ringmaker)
- shot (short stop)
- Spindly (spindly)
- sub (subito)
- Tao (Tao)
- Tm1 (Tropomyosin 1)
- Tm2 (Tropomyosin 2)
- twf (twinfilin)
- unc-104 (uncoordinated-104)
- Vrp1 (Verprolin 1)
- WASp (WASp)
